GO term: muscle myosin complex
Species: Drosophila melanogaster
Database: Gene Ontology annotations
Description: A filament of myosin found in a muscle cell of any type.
Identifier: GO:0005859
Parent terms: is a myosin II complex; part of contractile muscle fiber
Aspect: cellular component
Evidence codes: IBA biological aspect of ancestor; IDA direct assay

Genes annotated directly (1):
- Mlc1 (Myosin alkali light chain 1): part of, IDA PMID:3106119; IBA
